# Regulation of gene expression by Hypoxia-inducible Factor

Organism: Homo sapiens
Source: Harmonizome dataset Reactome Pathways
Set type: pathway
Association: protein-pathway associations from curated pathways
Measurement: association by literature curation

Genes (9):
- ARNT (aryl hydrocarbon receptor nuclear translocator)
- CA9 (carbonic anhydrase 9)
- CREBBP (CREB binding lysine acetyltransferase)
- EP300 (EP300 lysine acetyltransferase)
- EPAS1 (endothelial PAS domain protein 1)
- EPO (erythropoietin)
- HIF1A (hypoxia inducible factor 1 subunit alpha)
- HIF3A (hypoxia inducible factor 3 subunit alpha)
- VEGFA (vascular endothelial growth factor A)

Link: http://www.reactome.org/PathwayBrowser/#/R-HSA-1234158
